neuroblast (sensu Vertebrata)
Danio rerio, ZFIN single-gene phenotypes, by affected structure or process

Identifier: ZFA:0009168
Parent terms: is a neuroblast
Child terms with annotated genes: radial glial cell (19)
Aspect: zebrafish anatomy

Genes whose perturbation gives this phenotype (4):
- zdhhc15b (zDHHC palmitoyltransferase 15b): (decreased amount) AB + MO1-zdhhc15b ZDB-PUB-150623-9
- hmx3a (H6 family homeobox 3a): (decreased amount) hmx3a<su3/su3> ZDB-PUB-201021-11
- fbxw7 (F-box and WD repeat domain containing 7): (increased amount) fbxw7<vu56/vu56>; vu12Tg (AB) ZDB-PUB-120507-7
- eftud2 (elongation factor Tu GTP binding domain containing 2): (apoptotic process increased occurrence) eftud2<fn10a/fn10a> (TL) ZDB-PUB-161203-16

Further genes annotated to more specific terms (19):
- vrk1 (VRK serine/threonine kinase 1)
- eif2b5 (eukaryotic translation initiation factor 2B subunit epsilon)
- notch3 (notch receptor 3)
- lamb1a (laminin subunit beta 1a)
- tcf7l1b (transcription factor 7 like 1b)
- pes1 (pescadillo ribosomal biogenesis factor 1)
- kif11 (kinesin family member 11)
- ppp1r12a (protein phosphatase 1, regulatory subunit 12A)
- hepacama (hepatic and glial cell adhesion molecule a)
- mfge8a (milk fat globule EGF and factor V/VIII domain containing a)
- foxi1 (forkhead box i1)
- clec16a (C-type lectin domain containing 16A)
- uhi
- gnl3 (G protein nucleolar 3)
- hey1 (hes related family bHLH transcription factor with YRPW motif 1)
- pou5f3 (POU domain, class 5, transcription factor 3)
- slco1c1 (solute carrier organic anion transporter family, member 1C1)
- scn1lab (sodium channel, voltage-gated, type I like, alpha b)
- mak16 (MAK16 homolog (S. cerevisiae))
